Gene set: LINC00370
Species: Homo sapiens
Database: Enrichr library lncHUB lncRNA Co-Expression
Set type: genes whose expression correlates most with the named gene across public RNA-seq samples
Resource: https://amp.pharm.mssm.edu/lnchub/

Genes (100):
ACAT2, ACE2, AGRP, AKR1B1, AMHR2, ANKDD1A, AS3MT, ASH2L, BORCS7-ASMT, CDCP2, CIMIP2B, CLEC4M, CYP11A1, CYP11B1, CYP17A1, CYP21A2, CYP51A1, DAGLB, DHCR7, DLK1, DOCK5, EBP, EDA, ELP1, ERG28,
FATE1, FDX1, FDXR, FITM1, GATA1, GNRHR, GRAMD1B, GSTA1, GSTA3, HCRTR2, HMGCR, HMGCS1, IDI1, INHA, IRS2, KCNT1, LAIR2, LDLR, LILRB5, LONP1, LRRD1, LYVE1, MAMSTR, MBOAT7, MC2R,
MGARP, MRAP, MSMO1, MVD, MVK, MYBPC3, NCLN, NDN, NPTX2, NR5A1, NSDHL, P2RY8, PEG3, PEX3, PGRMC1, PIP4P1, PLBD2, PLIN3, PNPLA1, POMC, PORCN, PPP2R1A, PRKACA, PRPS2, PSG1,
PSG11, PSG2, PSG5, PSG7, PTPRH, REXO1, RNASE11, SCARB1, SERPINA5, SIGLEC11, SLC31A2, SLC35F4, SLC8B1, SMIM10L2A, SMIM10L2B, SQLE, SRRM3, STAR, STARD4, TM7SF2, TRPC5OS, USP15, WDFY2, ZNF275, ZNF836
